CMAS (Homo sapiens): relations recorded in curated interaction databases

CMAS interacts with AGPAT3 (BioGRID) [PMID 33961781]; AHCY (IntAct) [PMID 28877994]; ANAPC16 (BioGRID) [PMID 33961781]; ANKRD49 (BioGRID) [PMID 33961781]; APP (BioGRID) [PMID 21832049]; ASXL2 (BioGRID) [PMID 33995658]; ATP5PB (BioGRID) [PMID 33961781]; BRCA1 (BioGRID) [PMID 25184681]; BRD4 (BioGRID) [PMID 32416067]; C1QBP (BioGRID) [PMID 32877691]; CAMK2G (IntAct/BioGRID) [PMID 32707033]; CCP110 (IntAct) [PMID 35709258]; CHCHD10 (IntAct/BioGRID) [PMID 28514442, 33961781]; CHCHD2 (BioGRID) [PMID 33961781]; CIC (BioGRID) [PMID 29844126]; CLOCK (BioGRID) [PMID 33961781]; COG3 (BioGRID) [PMID 26186194]; CTNNA3 (BioGRID) [PMID 33961781]; CTTN (IntAct) [PMID 28877994]; DBNL (IntAct/BioGRID) [PMID 26186194, 28514442, 33961781]; DDB1 (BioGRID) [PMID 26344197]; DDRGK1 (BioGRID) [PMID 32807901]; DNAJB7 (BioGRID) [PMID 33957083]; DNAJC1 (BioGRID) [PMID 33957083]; DNAJC15 (BioGRID) [PMID 33957083].
CMAS interacts with DNAJC19 (BioGRID) [PMID 33957083]; DNAJC22 (BioGRID) [PMID 33957083]; DPF2 (BioGRID) [PMID 28533407]; EIF2B2 (BioGRID) [PMID 33961781]; EPHA1 (IntAct) [PMID 31413325]; ESR1 (IntAct/BioGRID) [PMID 31527615]; ESR2 (BioGRID) [PMID 29509190]; EXTL3 (BioGRID) [PMID 33961781]; EZH2 (BioGRID) [PMID 27634302]; FAM98A (IntAct/BioGRID) [PMID 28514442]; FBXO6 (BioGRID) [PMID 22268729]; FGL1 (IntAct/BioGRID) [PMID 26186194, 28514442, 33961781]; FIG4 (BioGRID) [PMID 26186194]; FMR1 (IntAct) [PMID 31413325]; GOLPH3 (BioGRID) [PMID 35831314]; GRSF1 (BioGRID) [PMID 32877691]; H2BC10 (IntAct/BioGRID) [PMID 25281560, 34079125]; H2BC4 (IntAct/BioGRID) [PMID 25281560, 34079125]; H2BC6 (IntAct/BioGRID) [PMID 25281560, 34079125]; H2BC7 (IntAct/BioGRID) [PMID 25281560, 34079125]; H2BC8 (IntAct/BioGRID) [PMID 25281560, 34079125]; H3-3A (BioGRID) [PMID 36089195]; H3-3B (BioGRID) [PMID 36089195]; H3C1 (IntAct/BioGRID) [PMID 25281560, 29568061, 36089195]; H3C10 (IntAct/BioGRID) [PMID 25281560, 29568061, 36089195].
CMAS interacts with H3C11 (IntAct/BioGRID) [PMID 25281560, 29568061, 36089195]; H3C12 (IntAct/BioGRID) [PMID 25281560, 29568061, 36089195]; H3C2 (IntAct/BioGRID) [PMID 25281560, 29568061, 36089195]; H3C3 (IntAct/BioGRID) [PMID 25281560, 29568061, 36089195]; H3C4 (IntAct/BioGRID) [PMID 25281560, 29568061, 36089195]; H3C6 (IntAct/BioGRID) [PMID 25281560, 29568061, 36089195]; H3C7 (IntAct/BioGRID) [PMID 25281560, 29568061, 36089195]; H3C8 (IntAct/BioGRID) [PMID 25281560, 29568061, 36089195]; H4C1 (BioGRID) [PMID 30804502]; H4C11 (BioGRID) [PMID 30804502]; H4C12 (BioGRID) [PMID 30804502]; H4C13 (BioGRID) [PMID 30804502]; H4C14 (BioGRID) [PMID 30804502]; H4C15 (BioGRID) [PMID 30804502]; H4C16 (BioGRID) [PMID 30804502]; H4C2 (BioGRID) [PMID 30804502]; H4C3 (BioGRID) [PMID 30804502]; H4C4 (BioGRID) [PMID 30804502]; H4C5 (BioGRID) [PMID 30804502]; H4C6 (BioGRID) [PMID 30804502]; H4C8 (BioGRID) [PMID 30804502]; H4C9 (BioGRID) [PMID 30804502]; HEXIM1 (BioGRID) [PMID 29845934]; HSPA8 (BioGRID) [PMID 32687490]; HSPD1 (IntAct/BioGRID) [PMID 30021884].
CMAS interacts with INSIG2 (BioGRID) [PMID 32322062]; JUN (IntAct) [PMID 25609649]; KAT6A (BioGRID) [PMID 33995658]; KCNJ6 (IntAct) [PMID 35914814]; LATS1 (BioGRID) [PMID 35941108]; LIMS1 (IntAct/BioGRID) [PMID 26186194, 28514442, 33961781]; LIN28A (IntAct) [PMID 34816099]; LINGO2 (BioGRID) [PMID 33961781]; LMNA (IntAct/BioGRID) [PMID 29568061]; LRRK2 (IntAct) [PMID 24947832]; LUC7L (IntAct/BioGRID) [PMID 26186194, 28514442]; MAPT (IntAct) [PMID 35063084]; MATN2 (BioGRID) [PMID 27684187]; MED17 (BioGRID) [PMID 33961781]; MEPCE (BioGRID) [PMID 29845934]; MILR1 (BioGRID) [PMID 33961781]; MRPL11 (BioGRID) [PMID 32877691]; MRPL12 (BioGRID) [PMID 33961781]; MRPL38 (BioGRID) [PMID 33961781]; MTMR12 (BioGRID) [PMID 35831314]; MTPN (BioGRID) [PMID 33961781]; MYC (BioGRID) [PMID 29467282, 36424410]; NAA10 (BioGRID) [PMID 26344197]; NAA15 (BioGRID) [PMID 26344197]; NAPA (IntAct) [PMID 28877994].
CMAS interacts with NAPG (IntAct) [PMID 28877994]; NGEF (BioGRID) [PMID 33961781]; NPM1 (BioGRID) [PMID 35271311]; PHGDH (IntAct) [PMID 28877994]; PLEKHA7 (IntAct) [PMID 28877994]; PPP1R9B (BioGRID) [PMID 34591612]; PRDM5 (BioGRID) [PMID 33961781]; PRKCSH (BioGRID) [PMID 33961781]; PRKN (BioGRID) [PMID 35256949, 35509820]; PTCH1 (BioGRID) [PMID 26885983]; PTEN (BioGRID) [PMID 31685992]; RACK1 (BioGRID) [PMID 35271311]; RAD1 (IntAct/BioGRID) [PMID 24981860]; RARA (BioGRID) [PMID 35271311]; RC3H1 (BioGRID) [PMID 26170170]; RDX (BioGRID) [PMID 35831314]; REG3A (BioGRID) [PMID 33961781]; RNASEH1 (BioGRID) [PMID 33961781]; RPL19 (BioGRID) [PMID 35271311]; RPL28 (BioGRID) [PMID 33961781]; RPL4 (BioGRID) [PMID 35271311]; RPN1 (IntAct) [PMID 28877994]; RPRD1B (IntAct) [PMID 28877994]; RPSA (IntAct) [PMID 28877994]; RRBP1 (IntAct) [PMID 28877994].
CMAS interacts with RSPH1 (IntAct) [PMID 35914814]; RSPRY1 (IntAct) [PMID 28877994]; RTN1 (IntAct) [PMID 25543119]; RYBP (IntAct) [PMID 34316702]; SAFB (IntAct) [PMID 28877994]; SDC4 (IntAct) [PMID 28877994]; SEC13 (IntAct) [PMID 28877994]; SEC23A (IntAct) [PMID 28877994]; SEC23B (IntAct) [PMID 28877994]; SEC24C (IntAct) [PMID 28877994]; SEH1L (IntAct) [PMID 28877994]; SEMA7A (IntAct) [PMID 28877994]; SEPHS1 (IntAct) [PMID 28877994]; SEPTIN2 (IntAct) [PMID 28877994]; SEPTIN7 (IntAct) [PMID 28877994]; SERPINH1 (IntAct) [PMID 28877994]; SET (IntAct) [PMID 28877994]; SETD1A (IntAct) [PMID 28877994]; SF1 (IntAct) [PMID 28877994]; SFPQ (IntAct) [PMID 28877994]; SGF29 (IntAct) [PMID 28877994]; SGTA (IntAct) [PMID 28877994]; SH3GL1 (IntAct) [PMID 28877994]; SH3KBP1 (IntAct) [PMID 28877994]; SHKBP1 (IntAct) [PMID 28877994].
CMAS interacts with SIGLEC12 (HPRD) [PMID 11546777]; SIK3 (BioGRID) [PMID 36736316]; SIPA1L3 (IntAct) [PMID 28877994]; SLBP (IntAct) [PMID 28877994]; SMN1 (IntAct) [PMID 28877994]; SMN2 (IntAct) [PMID 28877994]; SMTN (IntAct) [PMID 28877994]; SNAI1 (BioGRID) [PMID 29331416]; SNRNP70 (IntAct) [PMID 28877994]; SNW1 (IntAct) [PMID 28877994]; SNX33 (BioGRID) [PMID 33961781]; SNX9 (IntAct) [PMID 28877994]; SORBS1 (IntAct) [PMID 28877994]; SORBS2 (IntAct) [PMID 28877994]; SOST (BioGRID) [PMID 33961781]; SPINT1 (IntAct) [PMID 28877994]; SPTAN1 (IntAct) [PMID 28877994]; SPTBN1 (IntAct) [PMID 28877994]; SQSTM1 (IntAct) [PMID 28877994]; SRC (IntAct) [PMID 28877994]; SRP19 (BioGRID) [PMID 35271311]; SRRM2 (IntAct) [PMID 28877994]; SRRT (IntAct) [PMID 28877994]; SSR1 (IntAct) [PMID 28877994]; STOML2 (IntAct) [PMID 28877994].
CMAS interacts with STON2 (IntAct) [PMID 28877994]; TRIM28 (BioGRID) [PMID 29955894]; TRIM67 (BioGRID) [PMID 36215168]; UFL1 (BioGRID) [PMID 32807901]; VCP (BioGRID) [PMID 29540532]; YTHDF1 (BioGRID) [PMID 33961781]; ZCCHC10 (BioGRID) [PMID 33961781]; ZMYND8 (BioGRID) [PMID 31753913]; ZNRD2 (BioGRID) [PMID 33961781]; ZRANB1 (BioGRID) [PMID 35944360].